Organism: Caenorhabditis elegans
Source: WormEnrichr library GO Biological Process 2018
Set type: genes annotated to a Gene Ontology biological process

Genes (12):
- mec-12 (Detyrosinated tubulin alpha-3 chain)
- mec-2 (Band 7 domain-containing protein;Mechanosensory protein 2)
- mec-18 (AMP-binding domain-containing protein)
- mec-6 (Mechanosensory abnormality protein 6)
- mec-4 (Degenerin mec-4)
- mec-9 (Kunitz/Bovine pancreatic trypsin inhibitor domain protein)
- mec-10 (Degenerin mec-10)
- mec-7 (Tubulin beta-1 chain)
- mec-5 (uncharacterized protein)
- mec-15 (F-box/WD repeat-containing protein mec-15)
- mec-1 (BPTI/Kunitz inhibitor domain-containing protein;CRE-MEC-1 protein;Papilin)
- mec-14 (NADP-dependent oxidoreductase domain-containing protein)

Gene list: detection of mechanical stimulus involved in sensory perception (GO:0050974)
